Gene set: EPHA1
Species: Homo sapiens
Database: Harmonizome dataset Pathway Commons Protein-Protein Interactions
Description: EPH receptor A1. This gene belongs to the ephrin receptor subfamily of the protein-tyrosine kinase family. EPH and EPH-related receptors have been implicated in mediating developmental events, particularly in the nervous system. Receptors in the EPH subfamily typically have a single kinase domain and an extracellular region containing a Cys-rich domain and 2 fibronectin type III repeats. The ephrin receptors are divided into 2 groups based on the similarity of their extracellular domain sequences and their affinities for binding ephrin-A and ephrin-B ligands. This gene is expressed in some human cancer cell lines and has been implicated in carcinogenesis. [provided by RefSeq, Jul 2008] (NCBI Entrez Gene Database, 2041)
Link: http://www.ncbi.nlm.nih.gov/gene/2041
Set type: interacting protein
Association: protein-protein associations from low-throughput or high-throughput protein-protein interaction data
Measurement: association by data aggregation

Genes (73):
ALK, ARHGAP9, BLK, CBL, CDK13, CENPF, DGKZ, EFNA1, EFNA2, EFNA3, EFNA4, EFNA5, EIF4B, EPHB3, FGR, FN3K, FYN, GAK, HCK, HNF4A, HSP90AA1, HSP90AB1, INPPL1, INSL6, IRF7,
IRS4, ITK, ITPR3, JAK2, JAK3, KRT18, KRT74, LCK, LMNB1, LYN, MAP2K4, MAP2K7, MAP3K1, MAP3K5, MAPK8IP3, MARK1, MEP1B, MTIF2, MYLK, NGEF, NPM1, ONECUT1, PDLIM5, PDX1, PIK3R2,
PKM, PLCB2, PLCG1, PPP2R5E, PTPRK, RAB35, RAC1, RAD17, RHOA, RHOB, RHOC, SH3GL3, SMC6, SMURF2, SOCS1, SOCS5, SRC, STAT3, UBASH3A, UBC, VAV2, VAV3, YES1
